PMC4687289-12920 2015 159 MOESM4 ESM.xlsx-Down-regulated genes-Unnamed 6
Homo sapiens, Enrichr library Rummagene signatures

Study: PMC4687289
Set type: gene sets mined from supplementary tables of open-access papers
Resource: https://rummagene.com/

Labelled down (48):
- HYAL1 (hyaluronidase 1)
- PDE8B (phosphodiesterase 8B)
- PTGS1 (prostaglandin-endoperoxide synthase 1)
- BCKDHB (branched chain keto acid dehydrogenase E1 subunit beta)
- ALPI (alkaline phosphatase, intestinal)
- ST6GALNAC4 (ST6 N-acetylgalactosaminide alpha-2,6-sialyltransferase 4)
- CKMT1A (creatine kinase, mitochondrial 1A)
- PDE1A (phosphodiesterase 1A)
- GALM (galactose mutarotase)
- PDE4D (phosphodiesterase 4D)
- AKR1C1 (aldo-keto reductase family 1 member C1)
- DHCR24 (24-dehydrocholesterol reductase)
- ME1 (malic enzyme 1)
- HNMT (histamine N-methyltransferase)
- MAOB (monoamine oxidase B)
- CKMT1B (creatine kinase, mitochondrial 1B)
- IDH2 (isocitrate dehydrogenase (NADP(+)) 2)
- DGKA (diacylglycerol kinase alpha)
- HSD17B7 (hydroxysteroid 17-beta dehydrogenase 7)
- FASN (fatty acid synthase)
- ALPP (alkaline phosphatase, placental)
- CYP3A5 (cytochrome P450 family 3 subfamily A member 5)
- PON2 (paraoxonase 2)
- SPTLC3 (serine palmitoyltransferase long chain base subunit 3)
- GSTM4 (glutathione S-transferase mu 4)
- PDE3A (phosphodiesterase 3A)
- ALDH7A1 (aldehyde dehydrogenase 7 family member A1)
- SREBF1 (sterol regulatory element binding transcription factor 1)
- ARRB1 (arrestin beta 1)
- ALDH3B1 (aldehyde dehydrogenase 3 family member B1)
- DHCR7 (7-dehydrocholesterol reductase)
- NDUFS5 (NADH:ubiquinone oxidoreductase subunit S5)
- PIK3C2B (phosphatidylinositol-4-phosphate 3-kinase catalytic subunit type 2 beta)
- ACSL1 (acyl-CoA synthetase long chain family member 1)
- PYGL (glycogen phosphorylase L)
- CPS1 (carbamoyl-phosphate synthase 1)
- ACOX1 (acyl-CoA oxidase 1)
- ACACB (acetyl-CoA carboxylase beta)
- G6PD (glucose-6-phosphate dehydrogenase)
- ACSM3 (acyl-CoA synthetase medium chain family member 3)
- AKR1C3 (aldo-keto reductase family 1 member C3)
- ALPG (alkaline phosphatase, germ cell)
- TM7SF2 (transmembrane 7 superfamily member 2)
- PGD (phosphogluconate dehydrogenase)
- ACACA (acetyl-CoA carboxylase alpha)
- NDUFB10 (NADH:ubiquinone oxidoreductase subunit B10)
- AKR1C4 (aldo-keto reductase family 1 member C4)
- AKR1C2 (aldo-keto reductase family 1 member C2)
